Organism: Rattus norvegicus
Source: Gene Ontology annotations
Aspect: biological process
Evidence codes: IEA electronic annotation; IMP mutant phenotype; ISO sequence orthology; ISS sequence or structural similarity

Genes annotated directly (8):
- Csf2 (colony stimulating factor 2): involved in, IEA; ISO
- Tnf (tumor necrosis factor): involved in, IEA; ISO
- Arpc2 (actin related protein 2/3 complex, subunit 2): involved in, IMP PMID:17224451
- Palld (palladin, cytoskeletal associated protein): involved in, IMP PMID:16868024
- Il5 (interleukin 5): involved in, IEA; ISO
- Cttn (cortactin): involved in, IMP PMID:16162656
- Fscn1 (fascin actin-bundling protein 1): involved in, ISS; ISO
- Arhgap35 (Rho GTPase activating protein 35): involved in, IMP PMID:19540230

Genes annotated directly: acts upstream of or within, ISO (7):
Msn Rhoa Asap1 Mapk8 Src Arhgef5 Mapk9

GO term: positive regulation of podosome assembly
Any process that activates or increases the rate or extent of podosome assembly.
Identifier: GO:0071803
Synonyms: up regulation of podosome assembly; up-regulation of podosome assembly; upregulation of podosome assembly
Parent terms: is a positive regulation of protein-containing complex assembly; is a regulation of podosome assembly; is a positive regulation of plasma membrane bounded cell projection assembly
Regulates: positively regulates podosome assembly
